# oxidoreductase activity, acting on diphenols and related substances as donors, oxygen as acceptor

Organism: Arabidopsis thaliana
Source: Gene Ontology annotations
Aspect: molecular function
Evidence codes: IDA direct assay; IEA electronic annotation; ISS sequence or structural similarity

Catalysis of an oxidation-reduction (redox) reaction in which a diphenol, or related compound, acts as a hydrogen or electron donor and reduces oxygen.

Genes annotated directly (3):
- LPR1 (Cupredoxin superfamily protein): enables, IDA PMID:17496893
- psbA (photosystem II protein D1): enables, IEA
- SRG1 (senescence-related gene 1): enables, ISS PMID:8883383

Further genes annotated to more specific terms (31):
AOX1A, AOX1B, AOX1C, AOX1D, AOX2, AT4G37230, AT4G39830, AT5G01050, AT5G21100, AT5G21105, IM, IRX12, LAC1, LAC10, LAC11, LAC12, LAC13, LAC14, LAC16, LAC17, LAC2, LAC3, LAC5, LAC6, LAC7,
LAC8, NDB2, psbD, PSBO1, PSBO2, TT10

Identifier: GO:0016682
Parent terms: is a oxidoreductase activity, acting on diphenols and related substances as donors
Child terms with annotated genes: L-ascorbate oxidase activity (3); alternative oxidase activity (7); oxygen evolving activity (5); hydroquinone:oxygen oxidoreductase activity (17); ubiquinol:oxygen oxidoreductase activity (6)
